Organism: Mus musculus
Source: MSigDB 2026.2.Mm, Mammalian Phenotype Ontology

Members (6):
Bace2, Dct, Kxd1, Pmel, Stra6, Tpcn2

Gene set: MP_ABNORMAL_RETINA_MELANOCYTE_MORPHOLOGY
any structural anomaly of the cells that produce pigment in the retina
Exact source: MP:0010190
